Gene list: Purkinje cell layer corpus cerebelli
Species: Danio rerio
Database: FishEnrichr library Anatomy GeneRIF Predicted zscore
Set type: genes predicted for the term from their co-expression with genes already linked to it

Genes (39):
- fez1 (fasciculation and elongation protein zeta 1 (zygin I))
- zic1 (zic family member 1 (odd-paired homolog, Drosophila))
- pth4 (parathyroid hormone 4)
- crmp1 (collapsin response mediator protein 1)
- fgf1a (fibroblast growth factor 1a)
- l1camb (L1 cell adhesion molecule, paralog b)
- galr2b (galanin receptor 2b)
- nr5a1a (nuclear receptor subfamily 5, group A, member 1a)
- dpysl3 (dihydropyrimidinase like 3)
- zic3 (zic family member 3 heterotaxy 1 (odd-paired homolog, Drosophila))
- spred2b (sprouty related EVH1 domain containing 2b)
- slit1a (slit homolog 1a (Drosophila))
- lef1 (lymphoid enhancer binding factor 1)
- pcdh17 (protocadherin 17)
- pcdh15a (protocadherin-related 15a)
- tcf7l2 (transcription factor 7 like 2)
- mul2 (mitochondrial E3 ubiquitin protein ligase 2)
- pcdh19 (protocadherin 19)
- asic2 (acid sensing ion channel subunit 2)
- rac3b (Rac family small GTPase 3b)
- scube1 (signal peptide, CUB domain, EGF-like 1)
- draxina (dorsal inhibitory axon guidance protein a)
- ndr2 (nodal-related 2)
- atf3 (activating transcription factor 3)
- rxfp1 (relaxin family peptide receptor 1)
- atp6v1h (ATPase H+ transporting V1 subunit H)
- vgll4a (vestigial-like family member 4a)
- prkcz (protein kinase C, zeta)
- id4 (inhibitor of DNA binding 4)
- fgf5 (fibroblast growth factor 5)
- cdx1b (caudal type homeobox 1 b)
- lurap1 (leucine rich adaptor protein 1)
- sim1a (SIM bHLH transcription factor 1a)
- cntn2 (contactin 2)
- arnt2 (aryl hydrocarbon receptor nuclear translocator 2)
- sox6 (SRY-box transcription factor 6)
- hsp70.3 (heat shock cognate 70-kd protein, tandem duplicate 3)
- stmn4 (stathmin-like 4)
- ntrk2b (neurotrophic tyrosine kinase, receptor, type 2b)
